mir107
Homo sapiens, Harmonizome dataset GeneRIF Biological Term Annotations

Set type: biological term
Association: gene-biological term associations from literature-supported statements describing functions of genes
Measurement: association by literature curation

Genes (19):
- AIP (AHR interacting HSP90 co-chaperone)
- CDK5R1 (cyclin dependent kinase 5 regulatory subunit 1)
- CDK6 (cyclin dependent kinase 6)
- CTNNBIP1 (catenin beta interacting protein 1)
- CYP2C8 (cytochrome P450 family 2 subfamily C member 8)
- DICER1 (dicer 1, ribonuclease III)
- FOXO1 (forkhead box O1)
- GRN (granulin precursor)
- HNF1A (HNF1 homeobox A)
- MIR107 (microRNA 107)
- MIR185 (microRNA 185)
- MIR424 (microRNA 424)
- MIRLET7A1 (microRNA let-7a-1)
- PLAG1 (PLAG1 zinc finger)
- PRKCE (protein kinase C epsilon)
- RAD51D (RAD51 paralog D)
- SALL4 (spalt like transcription factor 4)
- TLR4 (toll like receptor 4)
- TP53 (tumor protein p53)
